Structure: ABprpaapp
Species: Caenorhabditis elegans
Database: Alliance of Genome Resources curated wild-type expression
Description: embryonic cell
Identifier: WBbt:0006605
Parent terms: is a embryonic cell

Genes expressed here (5):
- egl-18 (Putative transcription factor egl-18): (Nematoda Life Stage, in situ reporter) PMID:11532911
- elt-6 (Transcription factor elt-6): (Nematoda Life Stage, in situ reporter) PMID:11532911
- hlh-2 (Helix-loop-helix protein hlh-2): (Nematoda Life Stage, immunohistochemistry) PMID:9187144
- pes-1 (Forkhead box protein pes-1): (Nematoda Life Stage, in situ reporter) PMID:8162851
- ten-1 (EGF-like domain-containing protein;Teneurin-1;Tox-GHH domain-containing protein): (Nematoda Life Stage, in situ reporter) PMID:15936327
